# negative regulation of apoptotic process (GO:0043066)

Organism: Rattus norvegicus
Source: miEAA, GO Annotations indirect mature

microRNAs (72):
rno-let-7a-5p, rno-let-7d-3p, rno-let-7d-5p, rno-miR-1-3p, rno-miR-101a-3p, rno-miR-106b-5p, rno-miR-107-3p, rno-miR-10b-5p, rno-miR-124-3p, rno-miR-125a-5p, rno-miR-127-3p, rno-miR-132-3p, rno-miR-133b-5p, rno-miR-134-5p, rno-miR-138-5p, rno-miR-140-5p, rno-miR-143-3p, rno-miR-144-3p, rno-miR-145-5p, rno-miR-146a-5p, rno-miR-150-5p, rno-miR-15b-5p, rno-miR-16-5p, rno-miR-17-5p, rno-miR-181a-5p,
rno-miR-182, rno-miR-18a-5p, rno-miR-19b-3p, rno-miR-200a-3p, rno-miR-203a-3p, rno-miR-206-3p, rno-miR-21-3p, rno-miR-21-5p, rno-miR-212-3p, rno-miR-215, rno-miR-216a-5p, rno-miR-221-3p, rno-miR-222-3p, rno-miR-26a-5p, rno-miR-26b-5p, rno-miR-27a-3p, rno-miR-290, rno-miR-292-5p, rno-miR-29a-3p, rno-miR-29b-3p, rno-miR-29c-3p, rno-miR-30a-5p, rno-miR-30b-5p, rno-miR-30c-5p, rno-miR-30e-5p,
rno-miR-320-3p, rno-miR-335, rno-miR-338-3p, rno-miR-342-3p, rno-miR-34a-3p, rno-miR-34a-5p, rno-miR-350, rno-miR-351-5p, rno-miR-376b-5p, rno-miR-378a-3p, rno-miR-378a-5p, rno-miR-433-3p, rno-miR-434-3p, rno-miR-450a-5p, rno-miR-499-5p, rno-miR-664-3p, rno-miR-676, rno-miR-7a-5p, rno-miR-93-5p, rno-miR-96-5p, rno-miR-98-5p, rno-miR-9a-5p
